microRNA set: response to superoxide (GO:0000303)
Species: Homo sapiens
Database: miEAA, GO Annotations indirect mature

microRNAs (258):
hsa-miR-6124 hsa-miR-671-5p hsa-miR-561-5p hsa-miR-548x-5p hsa-miR-638 hsa-miR-6758-3p hsa-miR-524-5p hsa-miR-342-3p hsa-miR-483-3p hsa-miR-4436b-3p hsa-miR-4709-5p hsa-miR-3121-3p hsa-miR-340-5p hsa-miR-3144-3p hsa-miR-633 hsa-miR-200a-5p hsa-miR-4434 hsa-miR-142-5p hsa-miR-329-3p hsa-miR-3159 hsa-miR-5191 hsa-miR-421 hsa-miR-106a-5p hsa-miR-5590-3p hsa-miR-1252-5p
hsa-miR-30a-5p hsa-miR-4789-3p hsa-miR-505-3p hsa-miR-199b-3p hsa-miR-4678 hsa-let-7f-5p hsa-miR-6753-5p hsa-miR-6859-5p hsa-miR-9500 hsa-miR-875-5p hsa-miR-204-5p hsa-miR-4780 hsa-let-7i-5p hsa-miR-181c-3p hsa-miR-4738-3p hsa-miR-5683 hsa-miR-6873-5p hsa-miR-551b-5p hsa-miR-6757-5p hsa-miR-130a-5p hsa-miR-519d-3p hsa-miR-377-3p hsa-miR-885-5p hsa-miR-1343-3p hsa-miR-8485
hsa-miR-4657 hsa-miR-183-3p hsa-miR-548p hsa-miR-203a-3p hsa-miR-362-3p hsa-miR-7159-3p hsa-miR-4662a-5p hsa-let-7c-5p hsa-miR-4266 hsa-miR-186-3p hsa-miR-583 hsa-miR-501-3p hsa-miR-603 hsa-miR-4424 hsa-miR-30c-1-3p hsa-miR-623 hsa-miR-106b-5p hsa-miR-6077 hsa-miR-3681-5p hsa-miR-4646-3p hsa-miR-614 hsa-miR-2116-3p hsa-let-7a-5p hsa-miR-8080 hsa-miR-552-3p
hsa-miR-23b-3p hsa-miR-6826-5p hsa-miR-548aa hsa-miR-6717-5p hsa-miR-3125 hsa-miR-30c-2-3p hsa-miR-8067 hsa-miR-4638-3p hsa-miR-4272 hsa-miR-6861-3p hsa-miR-1302 hsa-miR-4695-3p hsa-miR-4254 hsa-miR-4495 hsa-miR-4668-5p hsa-miR-222-5p hsa-miR-10a-3p hsa-miR-6783-3p hsa-miR-6849-5p hsa-miR-3646 hsa-miR-378a-3p hsa-miR-4476 hsa-miR-4752 hsa-miR-1285-5p hsa-miR-1265
hsa-miR-20a-5p hsa-miR-892c-5p hsa-miR-527 hsa-miR-6871-5p hsa-miR-4325 hsa-miR-93-5p hsa-miR-1236-5p hsa-miR-6515-3p hsa-miR-4282 hsa-miR-150-3p hsa-miR-7847-3p hsa-miR-548aj-5p hsa-miR-4306 hsa-miR-644a hsa-miR-4803 hsa-miR-6876-5p hsa-miR-5703 hsa-miR-548as-3p hsa-miR-8085 hsa-miR-409-5p hsa-let-7e-5p hsa-miR-5006-3p hsa-miR-4500 hsa-miR-593-3p hsa-miR-502-3p
hsa-miR-6771-3p hsa-miR-3135b hsa-miR-651-3p hsa-miR-6804-3p hsa-miR-4644 hsa-miR-23c hsa-miR-519d-5p hsa-miR-503-3p hsa-miR-670-3p hsa-miR-577 hsa-miR-513b-5p hsa-miR-7843-5p hsa-miR-6730-5p hsa-miR-3123 hsa-miR-3659 hsa-miR-4742-5p hsa-miR-5586-3p hsa-miR-7159-5p hsa-miR-3671 hsa-miR-548g-5p hsa-miR-1911-3p hsa-miR-1283 hsa-miR-7162-3p hsa-miR-4531 hsa-miR-936
hsa-miR-6509-5p hsa-miR-6832-3p hsa-miR-8053 hsa-miR-6780b-3p hsa-miR-520d-5p hsa-miR-759 hsa-miR-7-5p hsa-miR-202-3p hsa-miR-6735-5p hsa-miR-146a-3p hsa-miR-212-3p hsa-miR-4458 hsa-miR-4786-3p hsa-miR-376b-5p hsa-miR-98-5p hsa-miR-144-5p hsa-miR-3130-3p hsa-miR-6788-5p hsa-miR-23a-3p hsa-miR-3148 hsa-miR-3690 hsa-miR-3129-5p hsa-miR-4516 hsa-miR-20b-5p hsa-miR-450b-3p
hsa-miR-4793-3p hsa-miR-4433a-3p hsa-miR-7977 hsa-miR-331-5p hsa-miR-4764-5p hsa-miR-545-3p hsa-miR-9-5p hsa-miR-6731-5p hsa-miR-17-5p hsa-miR-199a-3p hsa-miR-3605-5p hsa-miR-5591-3p hsa-miR-6888-5p hsa-miR-4684-3p hsa-miR-125b-1-3p hsa-miR-5681b hsa-miR-4482-3p hsa-let-7d-5p hsa-miR-4491 hsa-miR-1252-3p hsa-miR-610 hsa-miR-4302 hsa-miR-425-5p hsa-miR-301a-5p hsa-miR-5189-3p
hsa-miR-1263 hsa-miR-506-5p hsa-miR-3120-3p hsa-miR-3611 hsa-miR-4298 hsa-miR-376c-5p hsa-miR-548t-3p hsa-miR-4698 hsa-miR-206 hsa-miR-6861-5p hsa-miR-145-3p hsa-miR-185-5p hsa-miR-548ap-3p hsa-miR-4765 hsa-miR-4755-5p hsa-miR-410-3p hsa-miR-4632-5p hsa-miR-1179 hsa-miR-6892-5p hsa-miR-769-3p hsa-miR-3190-3p hsa-miR-544a hsa-miR-764 hsa-miR-6816-3p hsa-miR-4714-3p
hsa-miR-3914 hsa-miR-5689 hsa-miR-6833-5p hsa-miR-6731-3p hsa-let-7g-5p hsa-miR-6508-5p hsa-miR-500a-3p hsa-miR-3941 hsa-miR-6749-3p hsa-miR-539-5p hsa-miR-197-3p hsa-miR-301b-5p hsa-miR-211-5p hsa-miR-3916 hsa-miR-200b-5p hsa-miR-4474-5p hsa-miR-5192 hsa-miR-4446-5p hsa-miR-6878-5p hsa-miR-222-3p hsa-let-7b-5p hsa-miR-1287-5p hsa-miR-4289 hsa-miR-3944-5p hsa-miR-4713-3p
hsa-miR-4433b-5p hsa-miR-339-5p hsa-miR-518a-5p hsa-miR-490-5p hsa-miR-17-3p hsa-miR-526b-3p hsa-miR-6879-5p hsa-miR-4445-3p
